microRNA set: calcium- and calmodulin-responsive adenylate cyclase activity (GO:0008294)
Species: Homo sapiens
Database: miEAA, GO Annotations indirect mature

microRNAs (5):
hsa-miR-320a-3p hsa-let-7b-5p hsa-miR-423-3p hsa-miR-212-3p hsa-miR-331-3p
